# protein localization to nucleolus

Organism: Sus scrofa
Source: Gene Ontology annotations
Aspect: biological process
Evidence codes: IEA electronic annotation

A process in which a protein is transported to, or maintained in, a location within a nucleolus.

Genes annotated directly: involved in, IEA (9):
HEATR1, NOC4L, NOP14, NOP53, RAN, RPF2, RRP7A, RRS1, UTP25

Identifier: GO:1902570
Synonyms: protein localisation in nucleolus; protein localisation to nucleolus; protein localization in nucleolus
Parent terms: is a protein localization to nucleus
